# Fetal Development-L2-Placenta-Lymphoid Cells

Organism: Homo sapiens
Source: Enrichr library Azimuth 2023
Set type: marker genes of a cell type
Resource: https://azimuth.hubmapconsortium.org/

Genes (9):
CSF1 ENAM FNDC3B IL2RB ITGAD ITGAX JCHAIN KLRC1 NKG7
